# mating projection actin fusion focus

Organism: Nakaseomyces glabratus CBS 138
Source: Gene Ontology annotations
Aspect: cellular component
Evidence codes: IEA electronic annotation

A focus at the mating projection tip where the cell wall is degraded during cytogamy. Actin filaments form an aster-like structure from this location.

Genes annotated directly: located in, IEA (7):
CAGL0H10120g, CAGL0L08338g, CAGL0I00484g, RAS1, CRN1, CAGL0M04565g, CAGL0F00671g

Identifier: GO:1990819
Parent terms: is a cellular anatomical structure; part of actin cytoskeleton; part of mating projection tip
